Organism: Mus musculus
Source: MSigDB 2026.2.Mm, Mammalian Phenotype Ontology

Members (12):
Prickle1, Chd7, Tmem107, Specc1l, Sostdc1, Fgfr2, Tbx22, Fgf10, Eda, Hyal2, Ednrb, Sirt1

Set: MP_ABNORMAL_PALATAL_RUGAE_MORPHOLOGY
any structural anomaly in the series of transverse folds (ridges) of the mucosa located on the anterior third part of the secondary (hard) palate of most mammalian species; rugae are present on each side of the median palatal raphe and behind the incisive papillae, but their number and arrangement are species specific; together with the teeth and the tongue, rugae take part in mastication by helping to sense, hold and mash the food; rugae harbor various types of intraepithelial sensory structures (such as Merckel cells, corpuscular endings and free nerve endings), and play a sensory role when the food is pressed by the tongue against the hard palate
Exact source: MP:0009652
